Phenotype: gastrointestinal tract polyps
Species: Mus musculus
Database: Mouse Genome Informatics, Mammalian Phenotype annotations of single-gene genotypes
Description: abnormal tissue masses that protrude into the lumen of the gastrointestinal tract and are tethered to the wall of the gastrointestinal tract
Identifier: MP:0010352
Parent terms: is a abnormal digestive system morphology
Child terms with annotated genes: gastric polyps (6); intestine polyps (13)

Genes whose perturbation gives this phenotype (2):
- Stk11 (serine/threonine kinase 11): Stk11<tm1.2Rdp>/Stk11<+> PMID:12226664; Stk11<tm1.2Rdp>/Stk11<+> PMID:18311138
- Apc (APC, WNT signaling pathway regulator): Apc<tm1.1Alew>/Apc<+> PMID:19248780; Apc<tm2.1Alew>/Apc<+> PMID:22009253

Further genes annotated to more specific terms (13):
Ahr Smad4 Fem1a Prkdc Ppard Pten Msh2 Cdx2 dde Ap1m2 Gt(ROSA)26Sor Mcm2 Trp53
